Organism: Danio rerio
Source: Gene Ontology annotations
Aspect: cellular component
Evidence codes: IEA electronic annotation

Genes annotated directly: located in, IEA (4):
- rnaset2 (ribonuclease T2)
- pdgfrb (platelet-derived growth factor receptor, beta polypeptide)
- pld3 (phospholipase D family member 3)
- man2b1 (mannosidase, alpha, class 2B, member 1)

GO term: lysosomal lumen
The volume enclosed within the lysosomal membrane.
Identifier: GO:0043202
Parent terms: is a vacuolar lumen; part of lysosome
